Cell type: Basophil, Undefined
Species: Mus musculus
Database: CellMarker 2.0
Cell Ontology: CL:0000767
Tissue: Undefined
Condition: normal

Marker genes (27):
- Spn (sialophorin): company (PMID )
- CD294: company (PMID )
- Itga2 (integrin alpha 2): company (PMID )
- Cd9 (CD9 antigen): company (PMID )
- CD281: company (PMID )
- CD289: company (PMID )
- Cd200r3 (CD200 receptor 3): company (PMID )
- Anpep (alanyl aminopeptidase, membrane): company (PMID )
- Il3ra (interleukin 3 receptor, alpha chain): reported as CD123; company (PMID )
- CD282: company (PMID )
- Cd38 (CD38 antigen): company (PMID )
- Il5ra (interleukin 5 receptor, alpha): reported as CD125; company (PMID )
- Cd40lg (CD40 ligand): reported as CD154; company (PMID )
- Cd33 (CD33 molecule): company (PMID )
- Itgal (integrin alpha L): company (PMID )
- C5ar1 (complement component 5a receptor 1): company (PMID )
- CD284: company (PMID )
- Itga2b (integrin alpha 2b): reported as CD41; company (PMID )
- Fc-epsilon RI-alpha: company (PMID )
- CD286: company (PMID )
- Itgam (integrin alpha M): company (PMID )
- CD192: company (PMID )
- Cebpa (CCAAT/enhancer binding protein alpha): company (PMID )
- Gata2 (GATA binding protein 2): company (PMID )
- CD218: company (PMID )
- Kit (Kit proto-oncogene receptor tyrosine kinase): reported as CD117; company (PMID )
- Il2ra (interleukin 2 receptor, alpha chain): reported as CD25; company (PMID )
